# ZNF80 (zinc finger protein 80)

Organism: Homo sapiens
Source: ChEA3 tissue library, all tissues
Content: genes co-expressed with the factor in samples of this tissue

Co-expressed genes (300):
TRAV29DV5, TRBV6-1, AL109927.1, PLPP1, TRBV10-3, TRAJ28, AC013267.1, RP11-493L12.6, TRAJ23, OR7E66P, TRAJ27, TRBJ2-6, SH2D2A, DUSP5P1, PKMP2, TRBV4-2, RPL35AP15, LA16C-13E4.3, OR7E55P, ATP5MC1P5, SEMA4D, TRAJ47, CCL4, ID2, CBLB,
RNPS1P1, TRAC, KLRC2, KRT8P41, NR4A2, RP11-777B9.1, TRBJ1-2, MKNK1, STK17B, RP11-134E15.1, BTF3P8, HAVCR2, SLC16A13, KLRC4, TECRP2, BUB3P1, AC096664.1, ST3GAL1P1, AC092580.1, MED9, GEM, RP11-173E2.1, ARHGAP25, HSPA9P1, HNRNPA1P58,
TRAV21, RP11-257I8.1, CTSW, RP11-367H5.8, RP11-676M6.1, CCL4L2, CCL3, ARF4P1, RNF19A, CPHL1P, OR7A19P, HMGN2P7, CD2, CD96, ZSWIM2, HLA-U, RP11-341N2.5, AKR1C7P, AC093716.1, RP11-15B24.3, PPP1R2P1, PCED1B, RP11-708L7.9, BMS1P13, RP5-961K14.1,
SYTL3, RP1-152L7.9, SDHCP2, PRELID1P4, CD3G, AC079767.3, CTD-2561J22.1, FRG2C, TRAJ20, SEPTIN7P7, CCL3L3, PIGY, EIF5AP4, PTPN7, RP11-154D3.1, HSPB1P2, RP11-308D16.2, TRBJ1-5, P2RY10, NFKBID, CD3D, HMGN2P27, AC010733.5, SIRAL2, AD000671.6,
TRAJ39, LAT, IRGM, RP11-649E7.8, TRBV6-5, RBM48, TMSB4XP1, MUCL1, DUTP6, SNAPC5, AC005077.7, ABC7-42391500H16.4, TRBJ1-6, VPS33B, CCNA1, U47924.6, GPS2P1, RP11-20I23.3, RP11-693N9.2, HDHD2, PTPN22, RP11-546B8.1, PPIAP29, RP4-725G10.3, RP11-440E5.1,
RPL18AP15, RP11-550F7.1, HSPE1P6, RP11-757H14.2, ADRM1, UBE2F, RP1-72A23.3, ELMO1, TRBC1, RGCC, NPM1P46, RP11-23E10.4, RPL21P103, RP11-307E17.11, PRPF38AP1, IL2RG, APOBEC3H, TRBV6-6, PRMT1P1, RP11-411B10.4, RPS26P2, CD70, PBX4, SSU72L6, PPP3CC,
ABRAXAS2, UBE2L2, RP11-156G14.6, TRIM49D1, RP11-432M8.8, RPL34P27, IDNK, TXNP5, PTPRC, RFPL4B, TRIM43, AC007040.11, TRIM53CP, PDCD5P2, AC079250.1, ABCC11, EEF1DP1, HNRNPKP2, CLEC2D, TDRKH, RP11-438L7.3, RP11-777J24.1, RP11-366M4.19, CDC42SE2, RPL36AP41,
HSPD1P5, SSU72L4, NSG1, RPL21P129, EIF4A1P2, PTCHD3P1, TRIM43B, KLRC4-KLRK1, ATG7, RP11-432M8.11, H3-5, GCNA, RPS26P31, RP11-10G12.1, RP11-507K12.1, FRG2B, KLRC1, RP11-756P10.3, CRYBB2, RP11-330L19.1, RANP6, ORMDL1, AGGF1P1, SMARCE1P3, BOLA2P1,
TRIM51BP, TRIM49C, GAPVD1, CLN3, SNAP23, TRIM53AP, TRIM49D2, H3P44, TC2N, SSU72L5, RP11-1016B18.1, YJEFN3, C1DP2, FAM91A3P, TRAV14DV4, AC006538.4, MEI1, LCK, CFL1P5, RP11-526D8.11, CCDC127, FTH1P4, CKLF-CMTM1, HNRNPCP4, C17orf100,
SSU72L2, RP11-10F11.4, TUT7, RPL35P2, PATL2, RP11-203I2.2, PRR23D1, ACSM1, CHCHD7, RP1-181J22.1, AC002075.4, RP11-289K10.1, AP4M1, UBE2F-SCLY, CAP1P2, TRBJ1-1, UFSP1, SLC67A1, HSPE1P2, RP11-291L22.9, CD52, RASL10A, RPS9P1, TXNP4, CYP21A1P,
RASA4DP, RP11-432M8.17, PYHIN1, RP11-10O17.1, ZNF705G, FAM197Y7, TRIM49B, RP11-506B6.7, ZFP64, ZNF23, RPL34P18, RP11-333A23.2, TMSB4XP2, C1DP4, BCO2, DOCK8, ACSBG1, RP11-43F13.1, CCDC178, TRAV12-2, SUGT1P3, RP11-558O12.1, SUSD2, RP11-271K11.5, BORCS8-MEF2B,
TRBV6-2, RP11-341D18.2, HOPX, RP4-612B18.1, RP4-800G7.1, DPY19L2P2, KLRC3, RPS26P11, SPMIP9, RPL23AP64, STN1, HAUS6P3, RP11-673D15.9, ARGFXP2, KLRK1, PGK1P2, GSKIP, THEMIS, KLRD1, FAM3C2P, RNF32, PRKCH, AP000281.1, H1-6, ARPC2
